# Wnt receptor activity

Organism: Mus musculus
Source: Gene Ontology annotations
Aspect: molecular function
Evidence codes: IBA biological aspect of ancestor; IDA direct assay; IEA electronic annotation; IMP mutant phenotype; IPI physical interaction; ISO sequence orthology; ISS sequence or structural similarity; TAS traceable author statement

Combining with a Wnt protein and transmitting the signal across the plasma membrane to initiate a change in cell activity.

Genes annotated directly (15):
- Fzd1 (frizzled class receptor 1): enables, ISS (has input Wnt3a; has input Wnt3; has input Wnt1; has input Wnt2); IBA; IEA; ISO
- Fzd10 (frizzled class receptor 10): enables, IEA; ISO
- Fzd2 (frizzled class receptor 2): enables, IDA PMID:10893270; IBA; ISO; IEA
- Fzd3 (frizzled class receptor 3): enables, IMP (has input Wnt5a; has input Wnt7b) PMID:21106844; IBA
- Fzd4 (frizzled class receptor 4): enables, IPI with Wnt7b (has input Wnt7b) PMID:16163358; IEA; IBA; ISO
- Fzd5 (frizzled class receptor 5): enables, IEA; ISS; IBA; ISO
- Fzd6 (frizzled class receptor 6): enables, IBA; IEA; ISO
- Fzd7 (frizzled class receptor 7): enables, IMP PMID:19497282; IBA; ISO
- Fzd8 (frizzled class receptor 8): enables, IPI with Wnt1 (has input Wnt1) PMID:15454084; IBA; IEA; ISO
- Fzd9 (frizzled class receptor 9): enables, IDA PMID:24860427; ISO
- Lrp5 (low density lipoprotein receptor-related protein 5): enables, IDA PMID:11956231; IEA; ISO
- Lrp6 (low density lipoprotein receptor-related protein 6): enables, IEA; ISS; ISO
- Pkd1 (polycystin 1, transient receptor potential channel interacting): enables, IEA; ISO
- Ror1 (receptor tyrosine kinase-like orphan receptor 1): enables, ISS; IEA; ISO
- Ryk (receptor-like tyrosine kinase): enables, IPI with Wnt1 (has input Wnt1) PMID:15454084; IPI with Wnt3a (has input Wnt3a) PMID:15454084; TAS (has input Wnt5a) PMID:23517308

Shown not to apply (1):
- Tspan12 (tetraspanin 12): enables, IDA PMID:19837033

Identifier: GO:0042813
Synonyms: Wnt-activated receptor activity
Parent terms: is a transmembrane signaling receptor activity
